Gene list: GOBP_REGULATION_OF_CARDIAC_EPITHELIAL_TO_MESENCHYMAL_TRANSITION
Species: Mus musculus
Database: MSigDB 2026.2.Mm, GO biological process
Description: regulation of cardiac epithelial to mesenchymal transition
Exact source: GO:0062042

Members (10):
- Acvr1 (activin A receptor, type 1)
- Emp2 (epithelial membrane protein 2)
- Eng (endoglin)
- Jag1 (jagged 1)
- Nog (noggin)
- Notch1 (notch 1)
- Tgfb2 (transforming growth factor, beta 2)
- Tgfbr1 (transforming growth factor, beta receptor I)
- Tgfbr2 (transforming growth factor, beta receptor II)
- Twist1 (twist basic helix-loop-helix transcription factor 1)
